Organism: Canis lupus familiaris
Source: Gene Ontology annotations
Aspect: molecular function
Evidence codes: IBA biological aspect of ancestor; IEA electronic annotation

Genes annotated directly: enables, IEA (22):
- AP1AR (adaptor related protein complex 1 associated regulatory protein)
- ATCAY
- CROCC (ciliary rootlet coiled-coil, rootletin)
- KCNC1 (potassium voltage-gated channel subfamily C member 1)
- KIF18B
- KIFAP3
- KIFBP
- KLC1
- KLC3
- KTN1 (kinectin 1)
- MAP7D2 (MAP7 domain containing 2)
- MAPK8IP1 (mitogen-activated protein kinase 8 interacting protein 1)
- MAPK8IP2 (mitogen-activated protein kinase 8 interacting protein 2)
- MAPK8IP3 (mitogen-activated protein kinase 8 interacting protein 3)
- PRC1 (protein regulator of cytokinesis 1)
- RAB29 (RAB29, member RAS oncogene family)
- SACK1D (scaffolding CK1 anchoring protein D)
- SHTN1 (shootin 1)
- SNCA (synuclein alpha)
- SPAG9 (sperm associated antigen 9)
- SPTBN5 (spectrin beta, non-erythrocytic 5)
- TTBK2 (tau tubulin kinase 2)

Genes annotated directly: enables, IBA; IEA (5):
- TOR1A (torsin family 1 member A)
- KLC4
- TOR1B (torsin family 1 member B)
- PLEKHM2 (pleckstrin homology and RUN domain containing M2)
- IFT88 (intraflagellar transport 88)

GO term: kinesin binding
Interacting selectively and non-covalently and stoichiometrically with kinesin, a member of a superfamily of microtubule-based motor proteins that perform force-generating tasks such as organelle transport and chromosome segregation.
Identifier: GO:0019894
Parent terms: is a cytoskeletal protein binding
